Compound: WAY-633281
Species: Homo sapiens
Database: Probes & Drugs

Targets (7):
- ALDH1A1 (aldehyde dehydrogenase 1 family member A1): biochemical pActivity 4.5
- HPGD (15-hydroxyprostaglandin dehydrogenase): biochemical pActivity 4.5
- HSD17B10 (hydroxysteroid 17-beta dehydrogenase 10): biochemical pActivity 4.4
- KDM4E (lysine demethylase 4E): biochemical pActivity 4.55
- LMNA (lamin A/C): biochemical pActivity 4.75
- NPSR1 (neuropeptide S receptor 1): biochemical pActivity 5.0
- TSHR (thyroid stimulating hormone receptor): biochemical pActivity 4.8
